Organism: Mus musculus
Source: TISSUES (Jensen lab), knowledge channel; confidence from 1 to 5
Aspect: BrendaTissueOBO

Genes annotated directly (1):
- Cdc42ep4 (CDC42 effector protein 4): confidence 4, UniProtKB-RC

Term: ileal mucosa
Identifier: BTO:0000619
Parent terms: is a intestinal mucosa; part of ileum
